regulation of extracellular matrix organization
Homo sapiens, miEAA, miRPathDB GO Biological process mature

microRNAs (11):
- hsa-miR-144-3p
- hsa-miR-145-5p
- hsa-miR-146a-5p
- hsa-miR-199a-5p
- hsa-miR-200b-3p
- hsa-miR-29a-3p
- hsa-miR-4693-5p
- hsa-miR-5003-5p
- hsa-miR-590-5p
- hsa-miR-663a
- hsa-miR-9-5p
